# High density lipoprotein measurement

Organism: Homo sapiens
Source: DisGeNET, all sources
Class: Laboratory Procedure

Score 0.1 to 0.3 (545):
ABCA1, AOC1, ACADS, ACHE, ACP1, ACP2, ACYP2, ADCY5, ADRA1A, ADRB3, ACAN, AGT, AGTR2, AKT1, ALOX5AP, AMPD3, APOA1, APOB, APOC1, APOC3, APOC4, APOE, APP, ARG1, ARHGAP6,
ARNT, BMAL1, ARRB1, ZFHX3, ATM, ATP1A2, ATP2A2, ATP2B1, ATP6V1B1, AXL, BCL2, BCL3, BMPR2, CAPN5, MYRF, TMEM258, PTTG1IP, CACNA1C, CAPN3, CASP9, RUNX1, CCND3, CD22, CD36, SCARB1,
CD44, CDC25A, CDH16, CDKN2A, CEBPB, CETP, ABCC2, CNR1, COL4A1, COMT, COPB1, CPS1, CPT1A, CRKL, CRMP1, CSF1, NCAN, CTH, CYP2B6, CYP27A1, DGKG, DBH, DDB2, DHCR7, DLG3,
TRDMT1, DR1, EDN3, PHC1, CELSR2, EPHA1, ESR1, ESR2, ETV5, EVC, EYA3, F2, F2RL1, F5, F7, BPTF, FANCB, FDFT1, AFF2, FPR1, FPR3, FUT8, GAK, GALNT2, GCH1,
GCKR, GNAI2, NR3C1, GSK3B, GSTA2, HGF, NRG1, HLA-DRB1, HMBS, HMOX1, HNF4A, HP, ICAM1, IGF1, IGHMBP2, IL1RN, IL2RB, IL6, IL6R, IL6ST, IL10RA, IL10RB, IL15, INHBC, INSR,
IRF3, ITPK1, JAK2, KDR, KPNB1, LCAT, LIPC, FADS1, LPA, LPL, LRP1, LYN, SMAD4, MAP1A, MBNL1, MEFV, MEIS1, MAP3K5, AFF1, MMP3, MMP13, MSRA, MTTP, MVK, MYBPC3,
MYO5B, NCAM1, NF1, NFIA, NFATC3, NFIC, NFKB1, NOS1, NOS2, NOTCH3, NPC1, OAS3, OMP, SLC67A1, P2RX3, P2RY2, PAFAH1B2, PCCB, PDE2A, PDE3A, PDE3B, PEPD, PGR, PIGC, PIK3CA,
PLAUR, PLCB3, PLCL1, PLCG1, PLIN1, PLTP, PPARA, PPARD, PPARG, PRKAG1, PRKAR2A, MAP2K6, PSKH1, PSMB10, PTEN, PTPN11, PVR, NECTIN2, RDX, REN, RORA, RPS24, RXRA, ATXN2, SELP,
SGCD, ST3GAL4, SIPA1, SLC1A7, SLC2A5, SLC6A4, SLC12A4, SLC15A2, SLC16A1, SNTA1, SP1, STAT6, SYN1, TAGLN, TBCA, HNF1A, HNF1B, TCF7L2, TGFBR1, THBD, THRB, TIMP3, TLR1, TNNC2, TP53,
TP53BP1, TRAF2, TRH, TRIO, TRPS1, TYMS, UBC, UBE2L3, UVRAG, VCL, VIL1, WNT2B, ZFAND5, SLC30A3, LRP8, ALMS1, CUBN, ANP32A, SYN3, ARID1A, PLA2G6, THOC5, MADD, PRKRA, SKAP1,
RIPK1, PABPC4, INPP4B, ALDH1A2, NR1I2, PER3, ZPR1, NOL3, BAZ1B, PCSK7, BCL7B, SOCS6, CD163, LIPG, FADS2, MED23, MAPK8IP1, PGS1, BAG4, GABBR2, CLOCK, RBM39, NCOR1, GREB1, NUP93,
TRAM2, NOS1AP, GAB2, TRANK1, SH2B3, ABCC5, NR1H3, CERT1, NAMPT, FAM13A, SUGP2, RBM6, RBM5, NUTF2, GPHN, ABCC4, STAG1, ABCA8, NOD1, SPON1, TOMM40, NCOA2, SEMA3C, HYOU1, ATG7,
PROCR, ERLIN1, CORIN, NRG3, FAF1, POLR3A, TBC1D8, IL1RAPL1, ADAMTS6, MGLL, ZNF652, COBLL1, ZNF507, NTNG1, R3HDM2, RPH3A, CEP164, PDXDC1, NCOA6, SETD1B, SARM1, SNX13, STAB1, CEP68, ZC3H4,
CUX2, DNAJC13, TRIM2, FNBP4, SRGAP2, SIK3, MACF1, CABIN1, CORO1C, CBLC, PLA2G15, CADM1, OSBP2, MAFF, FLRT1, VAX2, TNFAIP8, POU2F3, NIPSNAP3A, DNAH1, RPAP1, SIPA1L1, DNM3, PHF19, FBXL9P,
TSPAN16, RGS17, TBL2, SH3YL1, VPS4A, TUBGCP4, SERP1, LSM1, HPGDS, SGSM3, TMPRSS11E, MACROD1, SETD2, SNX10, CERS2, TMED5, MLXIPL, SIDT2, METTL25B, ANGPTL4, ASB3, PRKAG2, POLK, IP6K2, CTDSPL2,
PIGT, GNG2, SEMA5B, EXOC6, ARL15, TMEM106B, RRN3, DYM, ARHGEF38, CNTLN, CDKAL1, DUS2, TXNL4B, BANK1, SBNO1, VPS53, CWF19L1, ACOXL, AGPAT5, SMPD3, MAML3, IL17RB, SOX6, ZCCHC8, CEP72,
EDEM2, VPS11, ANGPTL8, BIN3, SULF2, PDGFC, MMP26, FMN2, AKR1B10, PDXP, STARD9, DOCK6, DIP2B, RANBP10, FBRSL1, GPAM, FANCM, SUGP1, SCAF1, ZNF335, PCIF1, SLC39A8, ABCG4, DPEP2, DPEP3,
ARHGEF28, NSD1, HHIP, NUCKS1, MTARC1, ILRUN, RANBP17, FTO, DHX58, OR4P1P, RIPOR1, SPRING1, NAA25, PDGFD, PNPLA3, CMIP, GFOD2, PLA2G12A, INHBE, KCTD10, EIF2A, TEX35, ZNRF3, TMEM117, TMEM175,
COG8, DGAT2, ZNF577, BUD13, PLCD4, RSPO3, UBASH3B, FRMD5, DOCK7, ZC3H12C, UBE3B, STARD13, MIDEAS, PGAP3, ARMC6, TPTE2, MYOCD, RP1L1, SLC46A1, TIRAP, SORCS1, FCHO2, RMI2, TSEN15, APOA5,
CATSPER2, GSTO2, SPIC, ANKS3, KDF1, PIGU, CPNE4, POC5, RFLNA, ZNF664, GCOM1, TTBK2, CARMIL2, TMED6, CD300LG, APCDD1L-DT, LINGO2, TTC39B, RILPL2, SKA1, MARCHF8, REEP3, JMJD1C, CCDC162P, DAGLB,
NIFK-AS1, ADGRD1, MYO1H, HECTD4, HNF1A-AS1, SLC25A42, MMAB, GPIHBP1, RAB15, TSPYL6, PCNX3, TOB1-AS1, C1orf220, LINC01344, LINC01122, LINC02245, GGNBP1, GIMAP6, BDNF-AS, MIR31HG, PPIEL, CRPPA, CDKN2B-AS1, VHRT, WTAPP1,
LMCD1-AS1, CRPPA-AS1, CPB2-AS1, CHURC1-FNTB, APOC4-APOC2, MYZAP, STARD13-AS, LINC01524, ATP6V1B1-AS1, LINC01679, C5orf67, LIPC-AS1, LINC02702, PABPC4-AS1, LINC01819, LINC02576, SNHG22, APOA1-AS, DDN-AS1, LINC01967

UMLS: C0392885
